Organism: Homo sapiens
Source: Probes & Drugs

Targets (5):
- TRPV3 (transient receptor potential cation channel subfamily V member 3): inhibitor; biochemical pActivity 6.62
- TRPA1 (transient receptor potential cation channel subfamily A member 1): inhibitor; biochemical pActivity 5.1
- FDPS (farnesyl diphosphate synthase): inhibitor; biochemical pActivity 6.15
- MVK (mevalonate kinase): feedback inhibitor; biochemical pActivity 4.8
- BTN3A1 (butyrophilin subfamily 3 member A1): biochemical pActivity 5.08; cellular pActivity 4.44

Compound: ISOPENTENYL PYROPHOSPHATE
